Regulator (lncRNA or gene): HAR2A
Species: Homo sapiens
Database: LncTarD

Negatively regulated targets (1):
- BRD7 (bromodomain containing 7): Oral cavity cancer, inflammatory response(+); PMID 34097088
